Organism: Mus musculus
Source: Gene Ontology annotations
Aspect: biological process
Evidence codes: ISO sequence orthology

Genes annotated directly (1):
- Nos1 (nitric oxide synthase 1, neuronal): involved in, ISO

GO term: negative regulation of hepatic stellate cell contraction
Any process that modulates stops, prevents, or reduces the frequency, rate or extent of hepatic stellate cell contraction.
Identifier: GO:0061875
Parent terms: is a negative regulation of cellular process; is a regulation of hepatic stellate cell contraction
Regulates: negatively regulates hepatic stellate cell contraction
